Organism: Danio rerio
Source: Alliance of Genome Resources disease annotations
Evidence codes: IEA electronic annotation

Associated genes (1):
- mt-atp6 (ATP synthase 6, mitochondrial): implicated via orthology, IEA based on ATP6 (Sce)

Disease: Leber hereditary optic neuropathy and dystonia
A Leber plus disease characterized by Leber hereditary optic neuropathy and dystonia that has material basis in mutation in the mitochondrial genes MTND6, MTND4, MTND1 or MTND3 that make up the mitochondrial complex I.
Identifier: DOID:0111755
Synonyms: familial dystonia with visual failure and striatal lucencies; LDYT; Leber Hereditary Optic Neuropathy With Dystonia; Leber optic atrophy with dystonia; Marsden Syndrome
Parent terms: is a Leber plus disease; is a dystonia
